Organism: Mus musculus
Source: miEAA, GO Annotations indirect mature

microRNAs (19):
mmu-miR-15b-5p, mmu-miR-15a-5p, mmu-miR-374b-5p, mmu-miR-3102-3p, mmu-miR-16-5p, mmu-miR-3093-5p, mmu-miR-5107-5p, mmu-miR-322-5p, mmu-miR-34b-5p, mmu-miR-30e-5p, mmu-miR-338-3p, mmu-miR-497a-5p, mmu-miR-150-5p, mmu-miR-7b-5p, mmu-miR-29a-3p, mmu-miR-375-3p, mmu-miR-129-5p, mmu-miR-1907, mmu-miR-195a-5p

microRNA set: regulation of keratinocyte proliferation (GO:0010837)
